Relations of Homo sapiens DBNDD1 in curated interaction databases, through Pathway Commons

DBNDD1 interacts with CSNK1A1 (BioGRID) [PMID 33961781]; CSNK1D (IntAct/BioGRID) [PMID 32707033, 33961781]; CSNK1E (BioGRID) [PMID 33961781].